Organism: Homo sapiens
Source: Probes & Drugs

Targets (15):
- PTGS1 (prostaglandin-endoperoxide synthase 1): biochemical pActivity 5.43
- ALDH1A1 (aldehyde dehydrogenase 1 family member A1): biochemical pActivity 4.35
- CYP2C19 (cytochrome P450 family 2 subfamily C member 19): biochemical pActivity 5.0
- NFO: biochemical pActivity 5.25
- LMNA (lamin A/C): biochemical pActivity 5.15
- CYP2D6 (cytochrome P450 family 2 subfamily D member 6 (gene/pseudogene)): biochemical pActivity 5.1
- CYP2C9 (cytochrome P450 family 2 subfamily C member 9): biochemical pActivity 5.0
- CYP3A4 (cytochrome P450 family 3 subfamily A member 4): biochemical pActivity 4.9
- CYP1A2 (cytochrome P450 family 1 subfamily A member 2): biochemical pActivity 4.9
- MAOB (monoamine oxidase B): inhibitor; drug target
- TGR: biochemical pActivity 4.4
- NFKB1 (nuclear factor kappa B subunit 1): biochemical pActivity 4.55
- MAOA (monoamine oxidase A): inhibitor; drug target
- KDM4E (lysine demethylase 4E): biochemical pActivity 5.05
- TSHR (thyroid stimulating hormone receptor): biochemical pActivity 5.2

Compound: NIALAMIDE
